GOBP_CALCIUM_ION_TRANSMEMBRANE_IMPORT_INTO_CYTOSOL
Homo sapiens, MSigDB 2026.2.Hs, GO biological process

calcium ion transmembrane import into cytosol

Exact source: GO:0097553

Members (174):
ADCYAP1R1, AKAP5, AKAP6, ANK2, APLNR, ASPH, ATP1A2, ATP2B4, BDKRB1, CACNA1A, CACNA1B, CACNA1C, CACNA1D, CACNA1E, CACNA1F, CACNA1G, CACNA1H, CACNA1I, CACNA1S, CACNA2D1, CACNB3, CALCA, CALM1, CALM2, CALM3,
CALML3, CAMK2D, CAPN3, CASQ1, CASQ2, CAV1, CCL19, CCL21, CCL3, CCR5, CCR7, CD19, CD4, CEMIP, CHERP, CLIC2, CX3CL1, CXCL10, CXCL11, CXCL9, CXCR3, DDIT3, DHRS7C, DIAPH1, DMD,
DRD1, DRD2, EPO, ERO1A, F2, F2R, F2RL3, FASLG, FGF2, FKBP1A, FKBP1B, FKBP1C, FLNA, FYN, GHITM, GP1BA, GP1BB, GP5, GP9, GPER1, GRIN1, GRIN2A, GRIN2B, GRIN2C, GRIN2D,
GRM6, GSTM2, GSTO1, HRC, HTR2A, HTR2B, HTR2C, IBTK, IL13, ITGB3, ITPR1, ITPR2, ITPR3, JPH1, JPH2, JPH3, JPH4, KCNK16, KCNN4, LACRT, LCK, LETM1, LYN, MIR1-1, MIR133A1,
MIR200C, MIR208A, MIR208B, MIR93, MS4A1, NOL3, NOS1, NPSR1, NTSR1, P2RX1, P2RX2, P2RX3, P2RX4, P2RX5, P2RX7, P2RY6, PDE4D, PDPK1, PKD2, PLA2G1B, PLCB1, PLCB2, PLCB3, PLCB4, PLCE1,
PLCG1, PLCG2, PLCH1, PLCH2, PLCL1, PLCL2, PML, PPP3CA, PPP3CB, PPP3CC, PPP3R1, PPP3R2, PRKACA, PRNP, PTK2B, PTPRC, RYR1, RYR2, RYR3, SELENON, SLC24A1, SLC24A2, SLC24A4, SLC8A1, SLC8A3,
SLC8B1, SNCA, SRI, TGFB1, THY1, TMBIM6, TMEM38A, TMEM38B, TMEM65, TPCN2, TRDN, TRPA1, TRPC1, TRPC3, TRPM1, TRPM2, TRPV1, TRPV2, TRPV3, TRPV4, TRPV5, TRPV6, UBASH3B, XCL1
